carbamoyl-phosphate synthase (ammonia) activity
Xenopus tropicalis, Gene Ontology annotations

Catalysis of the reaction: 2 ATP + hydrogencarbonate + NH4+ = 2 ADP + carbamoyl phosphate + 2 H+ + phosphate.

Identifier: GO:0004087
Synonyms: carbamoyl phosphate synthase (ammonia) activity
Parent terms: is a ligase activity, forming carbon-nitrogen bonds
Aspect: molecular function
Evidence codes: IBA biological aspect of ancestor; IEA electronic annotation

Genes annotated directly (2):
- cps1 (carbamoyl-phosphate synthase 1): enables, IEA; IBA
- cad (carbamoyl-phosphate synthetase 2, aspartate transcarbamylase, and dihydroorotase): enables, IEA
